Transcription factor: foxo (forkhead box, sub-group O)
Species: Drosophila melanogaster
Database: TFLink, small-scale evidence

Targets (2):
- Lip4 (Lipase 4): electrophoretic mobility shift assay [REDfly]; PMID 20965965, 18234213
- InR (Insulin-like receptor): electrophoretic mobility shift assay [REDfly]; PMID 20965965, 18234213
